# insufficiency

Organism: Homo sapiens
Source: Harmonizome dataset GeneRIF Biological Term Annotations
Set type: biological term
Association: gene-biological term associations from literature-supported statements describing functions of genes
Measurement: association by literature curation

Genes (132):
AAAS, ABCA3, ACD, ACE, ADA, ADIPOQ, ADM, AFP, AGER, AGTR1, AGTR2, AKR1B1, ALB, ALDH2, AMBP, AMH, AMHR2, AVP, B2M, BMP15, BMP4, BUB1B, CCL5, CCR5, CD19,
CDKN1C, CELA1, CELA3B, CFTR, CLDN16, COL1A1, COL1A2, COX4I2, CRP, CST3, CTLA4, CTSG, CYP11A1, CYP24A1, DIAPH2, DUOX1, DUOX2, EBAG9, EIF4ENIF1, F13A1, FCN2, FGF23, FKRP, FLG, FLT1,
FLVCR1, FMR1, FSHB, GATA3, GATA4, GC, GCG, GDF9, GFPT2, GH1, GIP, GLRA1, GSTT1, GTF2IRD1, HAMP, HFE, HFM1, HLA-G, HSD3B2, IL10, IL6, INHA, LEP, LEPQTL1, LGALS3,
LHX4, LIN28A, MBL2, MCM4, MGP, MT-ATP6, MTHFR, MTR, NAMPT, NANOS3, NCF1, NFKB2, NOS3, NPHS2, NPPB, NR0B1, NR5A1, P2RX5, PARP1, PAX2, PHB1, PITX2, PNLIP, POLG, POMC,
POMP, PON1, PRL, PROP1, PRPF31, RB1CC1, RBP4, S100B, SEMA3A, SEPTIN4, SERPINA1, SERPINE1, SGCA, SOD1, SPINK1, ST2, STAR, STAT4, SYCE1, TBX21, TGFB1, TLR4, TNF, TNFRSF11B, TNFSF11,
TPO, UPF1, VAV1, VEGFA, WDR19, WT1, XPO5
